# TRETAZICAR

Organism: Homo sapiens
Source: Probes & Drugs

Targets (6):
- NQO2 (N-ribosyldihydronicotinamide:quinone dehydrogenase 2): inhibitor
- CYP3A4 (cytochrome P450 family 3 subfamily A member 4): biochemical pActivity 4.4
- MAPT (microtubule associated protein tau): biochemical pActivity 5.45
- PMP22 (peripheral myelin protein 22): biochemical pActivity 4.12
- BLM (BLM RecQ like helicase): biochemical pActivity 7.25
- NFSA: biochemical pActivity 6.05
